# uterine carcinosarcoma (part 2 of 2)

Organism: Rattus norvegicus
Source: Rat Genome Database disease ontology annotations
Evidence codes: ISO sequence orthology

A uterine body mixed cancer that has material basis in both endometrial carcinoma and sarcoma.

Genes annotated directly: ISO from ClinVar, continued:
Olfm4, Rnf31, Kif5b, Gbgt1, Kif13a, Kmo, Pigg, Fam184b, Tspoap1, Nin, Mak16, Nr2c2ap, Ostc, Lrp10, Med27, Dhrs3, Dus3l, Rbm5, Cop1, Pm20d2, Ggcx, Rfxank, Ifi44l, Trmt44, Thsd7b,
Brd8, Klk14, Setd1a, Usp34, Cdk5, Gga1, Tcirg1, Lypd5, Ttll7, Pde7b, Shkbp1, Capn13, Inf2, Ndc1, Arhgap22, Efl1, Kcnma1, Src, Thrb, Spaca9, Sec16a, Slc22a15, Apbb1ip, Pus7l, Myo18b,
Plrg1, Rpl41, Mapk6, Dhrs4, Vps52, Cep250, Fggy, Lrmda, Tcfl5, Atad3a, Alg6, Stx8, Ddx51, Alox5ap, Thada, Slc38a9, Eps15l1, Fndc1, Ccdc27, Camsap1, Safb, Bud23, Cecr2, Tnc, Ttyh2,
Lmnb1, Dnm1l, Spats2, Abcg1, Ptprr, Plxdc1, Fam3b, Ppie, Dip2a, Stk25, Ugdh, Alpl, Wdr54, Ldhb, Adar, Smim20, Ptpn11, Paqr8, Cox7a2, Ube3c, Snx30, Bcar1, Spag9, Cntnap5b, Pcmt1,
Rnft2, Phlda3, Ctdspl2, Cmc2, Epor, Pex19, Rfx1, Cse1l, Rab40c, Klf7, Etnk1, Man1a2, Supt16h, Mapkapk3, Tmem50b, Ntm, Abca13, Ddx47, Stx3, Dlx1, Gabrb3, Stambp, Krt31, Col14a1, Utp6,
Grin3b, Bnip3l, Gtf2h4, Clcn2, Zcwpw1, Kif3c, Eola1, Apol2, Crem, Rab3ip, Chmp1a, Slc7a1, Loxhd1, Slc29a2, Rnf17, Bap1, Sack1e, Syce1l, Casq2, Bcl10, Eln, Lrrc46, Lrtm3, Fkbp9, Eprs1,
Uba6, Pa2g4, Catsper4, Arl5c, Cep72, Eif1, Pxmp4, Rnh1, Ptprn, Ogfod2, Wwc1, Raly, Tmem259, C19h19orf53, Ivns1abp, Evc, Clpp, Thumpd2, Fam110c, Selenow, Anapc7, Spg11, Fads1, Cbarp, Hspa9,
Lrrc37a, Recql, Rgp1, Col1a2, Rsph6a, Sh3bp5l, Kdm2a, Top2b, Relb, Pde4dip, Slc9a2, Lcn10, Slc37a3, Mpp7, Jakmip3, Kank4, Engase, Zfp507, Ndufb5, Kif26b, Mast3, Urm1, Ccdc171, Ckap2l, Ube2q2,
Dgki, Sec63, Map2k5, Sppl3, Rrm1, Krt40, Ncf1, Pdia4, Aknad1, Tagln2, Wdr17, Myo10, Hdac7, Ubap2l, Gpr63, Capn6, Boc, Scn7a, Chd5, Tut4, Rpp30, Bcl2, Gtf2h5, Myl4, Arhgap40,
Mettl24, C7h12orf56, Nit2, B4galt5, Vwce, Trmt2b, Bicd1, Tmprss4, Zfp46, Ubc, Nadk, Wdr46, Zmym4, Gxylt1, Umodl1, Rbm24, Fam169a, Pgd, Enox1, Dmrt3, Cdca7, Igsf9, Prtfdc1, Mirlet7bhg, Cep162,
Jmjd6, Lrrk1, Oxa1l, Pcdh10, Krt78, Rab5c, Nlrp2, Ddx60, Mrpl47, Gpatch1, Dpp6, Cnot6l, Pou2f3, Otud5, Adgre1, Adamts14, Alas1, Brdt, Pcnx3, Nfkbib, Daglb, Hrh3, Klk10, Anks3, Ksr1,
Diablo, Cdh15, Mkln1, Anxa6, Setbp1, Stk32c, Dnah6, Utp18, Trpc4ap, Snrpa, Elp6, Fam171b, Anapc4, Rpl30, Itga3, Mapk10, Col25a1, Eif2b4, Ccl25, Mybbp1a, Atad2, Slc38a7, Rabep1, Nhej1, Usp10,
Orc2, Mrpl36, Reps1, Eya2, Hspa4, Itih4, Zbbx, Lyrm7, Ntaq1, Smarcd3, Nf1, Cpz, Znf568l-ps1, Rasl11b, Zzef1, Ercc2, Ppig, Srrm3, Nkain3, Myof, Abi2, Dnaaf9, Nkd2, Nap1l4, Slc6a6,
Rbbp6, Spmip2, Rnf40, Gng12, Bnipl, Cdkl1, Fez1, Cfap144, Serpinb2, Dusp19, Tgfbrap1, Dhrs7b, Mknk2, Tnks2, Mrpl12, Cyb5r3, Ice1, Igsf10, Araf, Arhgef26, Meiosin, Egflam, Ebf4, Ddx17, Pinx1,
Ca7, Tnik, Cpvl, Rpa1, Kcnj4, Itch, Tmem161b, Pdgfd, Zbtb41, Ddx54, Cep43, Mmp12, Gemin2, Gtf3c3, Rnf25, Smg1, Alpk1, Cfap221, Ehmt2, Sp100, Agmo, Lrrk2, Efcab7, Gstm4, Dpy19l2,
Fbxw2, Bst1, Atp10d, Rsf1, Ulk1, Tle6, Nalcn, Ctnnb1, Amtn, Sfrp4, Tmod2, Gbp1, Adhfe1, Rasgrp3, Muc4, Pgpep1l, Actn3, Neil1, Kcnq5, Robo3, Plk2, Pole, Qtgal, Tasor, Iqce,
Mx2, Txnrd2, Ndufaf7, Nsmce1, Gapvd1, Slc15a3, Dcxr, Slc35f2, Acap1, Supt5h, Fra10ac1, Atg2b, Pcnx1, Ttf1, Golt1b, Ankrd6, Rnf146, Xpot, Snx4, Akt1s1, Vamp5, Pcbp3, Arid1b, Dync2h1, Avpi1,
Fer1l5, Tpte2, Vwa8, Nphp1, Loxl2, Lrrc28, Pias2, Mtcl2, Ccdc14, Sugp2, Tab3, Pkd1l1, Atp12a, Usp36, Ube3b, Ipo9, Irag2, Ngdn, Ing5, Drosha, Stk36, Wwtr1, Dusp16, Sh3gl2, Jph4,
Pkia, Arid3a, Lpp, Pgap6, Prex1, Galnt9, C5h1orf87, Trappc10, Ulbp1, Ednra, Drc7, Rtn4, Cybrd1, Adamtsl1, Seh1l, Cct2, Kif3a, Tmx1, Col16a1, Kansl3, Rbbp8, Plcb3, Atp6v1c1, Hmmr, Hccs,
Cilk1, Tmem88, Copb2, Cadps2, Srrt, Dda1, Casd1, Eed, Ap5b1, Flvcr1, Plekhg2, Syt6, Zmiz1, Stag3, Yae1, Tex2, Polr1e, Cerk, Ncln, Sms, Six6os1, Ncam2, Trim41, P2rx1, Uggt2,
Epb41l5, Bpifa2, Eef1b2, Tmem201, Smurf2, Abca5, Fxyd7, Tpgs2, Cacng7, Zswim8, Mbtps1, Itgae, Pde4d, Cdkn2c, Wdr97, Pimreg, Exoc6, Trpc4, Map4k3, Astn2, Celf5, Commd4, Cd207, Fuz, Hif3a,
Ltbp1, Il4r, Ripk2, Abca7, Fbf1, Adamts19, Wdr75, Gpatch3, Mllt1, Parp11, Vrk1, Wbp11, Wdr37, Slc35d1, Sympk, Lime1, Kif27, Epb41l3, Arpp21, Mybpc2, Kcne1, Il1rap, Catsperb, Myo19, Sh3tc1,
Gins1, Rasa3, Brf1, Prodh1, Urb1, Castor1, Parvb, Tmf1, Kiaa1328, Nherf2, Tspan31, Sgsm3, Slc45a4, Fmnl3, Prdm10, Drp2, Gpsm1, Rps9, Nek2, Prrc2b, Kif2c, Zfand4, Trmt6, Nat14, Fkbp11,
Cep95, Carmil2, Ikbke, Cdc42bpg, Rab2b, Zfp687, Pnpla5, Atad5, Grtp1, Tcp11l1, Rnf213, Skap2, Garem2, Rida, Pdk3, Ribc1, Spcs3, Dlgap5, Cep112, Rad52, Cox5a, Grm8, Tln2, Rpl12, Ptprm,
Col26a1, Baz2b, Dlgap1, Gsk3a, Slc16a3, Snx1, Muc20, Elmod1, Phlpp1, Men1, Grb2, Dgkh, Wars1, Klrc1, Ncan, Kel, Hnrnpl, Prpf4b, Atp1b3, Slc30a6, Slc16a10, Arhgef10, Ttc39c, Frmd6, Asphd2,
Klf8, Dock1, Srp54a, Mrgbp, Bax, Ncapd3, Gtf2f2, Nup50, Morf4l1, Ano5, Vdac2, Lrrc15, Rimkla, Notum, Snapc2, Col11a1, Adgrv1, Zfp36l1, Gskip, Mrpl21, Cbl, Rpap1, Mn1, Slc36a1, C7h12orf75,
Lrch4, Gypc, Luc7l3, Tjp1, Cpxm1, Ppp4r2, Plxna2, Suz12, Hikeshi, Il27ra, C5h1orf122, Bricd5, Sorcs2, Slc4a7, Bcas1, Adam2, Exosc5, Mtfr1l, Ube2j1, Glg1, Ndufc1, Scamp1, Top2a, Exosc2, Plp2,
Pappa2, Syt13, Micall2, Nlrc5, Ppp1ca, Zfp618, Kri1, Osbpl10, Tcf19, Aspm, Emilin1, Cela3b, Gnai2, Igsf9b, Mios, B4galnt2, Lrig3, Zfp668, Gcfc2, Atp13a1, Cabin1, Tex35, Kdsr, Abcc4, Lamb1,
Ankrd16, Robo2, Cdcp1, Alkbh7, Nxn, Ran, Sorbs2, Fbxo10, Cfap100, Focad, Kdelr2, Hdac4, Tpm3, Cdh12, Cbln2, Vps8, Pde11a, Cdh17, Slc25a13, Gpr180, Plekha4, Gltpd2, Dpp8, Prpf40a, Bysl,
Ascc3, Ldha, Fam117b, Cry2, Tpx2, Gal3st4, Aldh4a1, Fbxo27, Stat1, Phactr2, Ncor1, Dcdc1-ps1, Fam117a, Rev3l, Lrrc56, Armcx4, Aoah, Ngef, Parp6, Stoml3, Heatr6, Ube2d2b, Adcy7, Bmp8a, Lyar,
Wbp4, Hcn2, Stk31, Dgkg, Adam33, Celf4, Tubgcp3, Ttyh3, Tgfbr2, Nipsnap2, Pms2, Tmem132a, Plch1, Ints10, Mast2, Slc39a4, Grin2b, Thoc5, Macroh2a2, Tcf7l2, Atm, Kdm4a, Tekt5, Galnt17, Rnf145,
Tmem106c, Apba3, Klhl17, Ephx2, Psip1, Cep89, Lamc2, Wbp2, Mogat2, Ahctf1, Nell2, Adh5, Itga9, Rapgef6, Prex2, Kyat3, Cpsf1, Pgbd1, Figla, Cpne7, Cfdp1, Tmprss11f, Tut7, Scfd2, Wdr44,
Ddx46, Ctdsp2, Ccdc170, Ptpru, Neil2, C5h1orf94, Ryr2, Dnali1, Fgfr3, Slc25a26, Ube2i, Ints6, Panx1, Apold1, Ints2, Ptgr1, Hmox1, Kiaa1755, Fam3c, Nqo1, Dip2b, Nicol1, Kdm3a, Gpbp1, Slc13a5,
Zc3h7a, Alpk2, Fgd3, Pole2, Il13ra1, Bcr, Slc36a4, Mettl2a, Arfgap2, Tekt3, Erc1, Krt72, Sertad3, Slc9a9, Phf8, Kdm4b, Prpf38a, Trabd2b, Dhrs11, Cdc7, Gpr37, Rhpn2, Inha, Myl1, Frmd4b,
Stard9, Uck1, Dapk1, Hells, Dnajc24, Mrps17, Vps28, Sars2, Cers4, Rbm10, Kif22, Usp35, Eif4g2, Pcdh11x, Golt1a, Ppp2r5c, Miga2, Zan, Sorl1, Rhbdd3, Nr2c1, Arhgap4, Ebna1bp2, Tulp2, Fam53a,
Zkscan1, Tep1, Pnpt1, Zfp612, Tmem258, Ddx50, Uqcc3, Fam228b, Casp9, Rbm6, Fip1l1, Fam174c, Txndc11, Itpr3, Ofd1, Nudt19, Ftsj3, Pspc1, Pde6b, Arhgef16, Wipi2, Obscn, Rpusd3, Lad1, Tada2a,
Nlrp4, Dvl3, Sel1l3, Qsox1, Mrpl37, Epha10, B4galnt3, Tmem176a, Tmem270, Cdhr1, Stim2, Aplp1, Rer1, Zfp82, Lin28b, Laptm4b, Adamts16, Luzp2, Fanca, Zfand2a, P4ha3, Entrep2, Stmn4, Mterf1, Mphosph10,
Sfxn2, Plekhb1, Arid2, Ush2a, Pcnx4, Fnbp1, Mtmr14, Ska1, Dhx57, Igfbp7, Klhl3, Rpl13, Hs3st4, Ube2w, Pgap1, Gstz1, Atr, Slc25a41, Lsmem1, Cdk11b, Chd9, Pou5f1, Oaf, Megf11, Aldh1l2,
Smad5, Ulk2, Lamc1, Cdc27, Eif4a3, Cep170b, Man2a1, Astl, Lin7c, Prss27, Klhdc1, Xrcc1, Rnf220, Isoc2a, Zfyve1, Depdc1, Anxa7, Scaf4, Tnks, Gipr, Wdfy4, Ptprh, Cyb5r1, Hacl1, Got1l1,
Rbfox2, Arhgef6, Fars2, C18h18orf63, Dnaja3, Dnah14, Ankh, Tmem131l, Mctp2, Adamtsl3, Ccdc136, Drc8, Lhx1, Gtf2f1, Nup42, Insig2, Rad51, Dlg2, Prim2, Usf2, Ntrk3, Atxn3, Bub1, Trim71, Rcbtb1,
Phactr3, Rtkn, Slc25a31, Ugt3a1, Mroh6, Ogfrl1, Col27a1, Pde1c, Samd10, Gnl2, Olfml3, Acoxl, Bin3, Kat2a, Rerg, Ntsr2, Nup54, Rnf20, RT1-DOb, Ervv-2, Slc29a4, Arf5, Plcxd1, Agap1, Haghl,
Pfdn1, Upf1, Wac, Wdhd1, Cul5, Gcnt1, Trim25, Cacng1, Ccser1, Fhip2b, Plk5, Cel, Fam135b, Ccnd2, Tnfrsf25, Mical3, Dhtkd1, Rac3, Pkd2l1, Xab2, Esd, Grin2d, Invs, Zfp18, Sox5,
Sema4d, Ltbp4, Tex29, Gypa, Nsmaf, Myadml2, Nutm1, Vps72, Akna, Smu1, Brca2, Ruvbl2, Ogdhl, Lrriq1, Plxnb2, Dcaf13, Eml6, Mgme1, Rc3h1, Pik3r4, Zfp598, Sft2d1, Ankmy2, Tmcc2, Nup188,
Tbc1d10b, Xpnpep1, Phtf1, C7h8orf33, Rpl3, Tle3, Fam168b, Neu3, Crip2, Ercc6l2, Armc10, Sema7a, Hsd17b10, Acot8, Kif1b, Pear1, Serpina12, Ptprg, Dnah8, Srp19, Tsr3, Ndufb4, Eif4g3, Tle2, Sulf1,
Ptgfr, Fmn2, Myo9b, Top1mt, Pola2, Celf3, Chd4, Lcor, Kcnmb4, Nup153, Tnnt2, Dennd1b, Zfhx4, Anp32e, Stag1, Nbeal1, Spink2, Cdkn3, Hsd17b14, Ddx5, Dnajc8, Ccdc137, Rad54b, Frrs1, Ip6k1,
Odad2, Axin2, Cdk2, Spata22, Bmp1, Dok4, Ube2e3, Samm50, Borcs5, Col19a1, Eef1a2, Rgs9, Plxdc2, Fuca2, Xcl1, Mpdz, Slc6a15, Ythdc2, Sp6, Mex3d, Bmp2, Xpnpep3, Tmem106b, Dock7, Scube3,
Zfp174, Pld1, Crygn, Pus1, Mrps5, Ralyl, Telo2, Gars1, Ap2a2, Gpld1, Mov10l1, Smg9, Mex3a, RT1-CE16, Grid2, Ralgapb, Wfdc2, Rbm34, Nrbp2, Rpl3l, Sec22a, Sugp1, Sirt3, Slu7, Dop1b,
Irf7, Golga3, Hmcn1, Zfp648, Pcbp2, Galnt14, Eif3c, Dnal1, Washc2c, Sirt5, Spata17, C2h4orf46, Troap, P2ry6, Slit1, Fbh1, Fam3a, Dhps, Il1rn, Hspd1, Grip2, Ttll1, Plekhg3, Coro6, Hpx,
Lsm5, Mtss2, Stox1, Pasd1, Clns1a, Gpr107, Pla1a, Ephx4, Abca4, Jmjd8, Adgrl3, Synpr, Adcy2, Pdzd7, Fdxr, Zkscan8, Uvssa, Yipf7, Zdhhc3, Incenp, Mtg2, Ttc3, Ecd, Rsph1, Crnkl1,
Sbno2, Mier2, Ifnlr1, Ddx55, Usp48, Muc2, Polrmt, Rtn2, Bmper, Fancl, Dctn5, Lrwd1, Commd7, Plekha7, St8sia4, Mmp1, Pclo, Mrpl10, Wfikkn2, Cimip1, Robo1, Sash1, Pcdh15, Med13, Evc2,
Zfp346, Max, Aurkb, Parp2, Myo7a, Tpmt, Zwilch, Aimp2, Trim8, Mrps21, Tulp4, Fads2, Nlrp14, Pym1, Mix23, Gadd45g, Ttc27, Ppat, Mertk, Tigd4, Zfp273l-ps1, Tcf7l1, Suds3, Rbfa, Pkn1,
Mx1, Ncapg2, Elovl1, Zfp292, Pfkl, Nek1, Nab2, Gabra5, Radx, Nrp2, Mvp, Dpy19l4, Cenpp, Rttn, Wdr90, Dnaaf5, Lrig2, Upf3a, Batf3, Ankrd55, Matn2, Arhgap33, Clstn1, Ap1s2, Mta1,
Vit, Itsn2, Grk4, Rnf123, Med6, Plcd1, Zscan18, Ncbp3, Rbms2, Fbrsl1, Zfp74, Mcoln2, Acsl5, Epcip, Mmp9, Ceacam15, Stt3b, Faim2, Cfap46, Ptprd, Sh2d3a, Pibf1, Pou2f1, Glud1, Cirsr,
Ptpn13, Coro1b, Crebbp, Spdl1, Zfat, Eif3d, Tmem245, Vps33a, Snph, Fut1, Unc13a, Rsl1d1, Tpp2, Chlsn, Clcnkb, Med8, Tmc2, Cops5, Dpy19l1, Klf4, Ccdc154, Phf14, Slc15a5, Snrnp48, Zfp583,
Brd2, Esyt2, Eny2, Ttbk2, Skint10, Zfp78, Aurka, Pcif1, Ankrd11, Hjurp, Smarcc1, Cnot9, Jaml, Mcm4, Qars1, Hspbap1, Sectm1a, Marchf3, Pfn2, Sec31a, Pik3r1, Papola, Mrpl27, Cda, Csmd3,
Slc12a3, Slc6a13, Ano9, Aldh9a1, Ccar1, Pyroxd2, Ttc5, Appl1, Cntln, Qdpr, B3galnt1, Vps53, Wdr45, Prrx1, Rhno1, Smg5, Raver1, Kif17, Anks1b, Cnot10, Nubpl, Smchd1, Sntg2, Rab1a, Gem,
Farp1, Mphosph6, Brd3os, Mettl17, Wnt5b, Ssu72, Tmprss3, C2h1orf54, Orai2, Ptprn2, Il13ra2, Baiap2l2, Hsp90ab1, Cdk19, Cc2d1b, Ap1s3, C5h1orf141, Top3b, Cdk10, Pcm1, Mtfr2, Dennd4a, Cep85l, Eef1akmt2, Shc1,
Xdh, Limk2, Ttll2, Nlrx1, Rfc3, Pag1, Kras, Btaf1, Synrg, Cib2, Hook2, Gtf2h3, Kif21b, Igfbp2, Gtpbp4, Slc6a2, Islr, Dpyd, Akr1e2, Zfp951, Daam2, Cul3, Mtmr3, Mtmr7, Usp32,
Stx7, Acox3, Myrf, Rhobtb1, Rit2, Relch, Mfsd1, Rims2, Ipo5, Abcb7, Tex10, Col11a2, Nubp2, Atp13a2, Ttc34, Xk, Snrnp70, Kctd13, Bora, Stmn2, Ccdc18, Wdr27, Rfwd3, Prrg1, Cndp2,
Suox, Scfd1, Csmd1, Nfatc1, Tgds, Arhgef19, Spock2, Abhd12, Cep131, Sycp2, Faxdc2, Cltc, Ogfr, Grem1, Yipf5, Dcdc2a, S100a13, Lmln, Itih5, Fam186b, Nckap1, Hltf, Mcm10, Ankrd12, Eif2d,
Prelid2, Adamts1, Crtac1, Phyh, Lbr, Cyrib, Nos2, Wrap53, Grk2, Pclaf, Nfs1, Amdhd2, Tmem87b, Pitrm1, Spag16, Tbc1d9b, Vhl, Etaa1, Prr12, Slc28a3, Sack1d, Npm1, Alg5, Knstrn, Slc14a2,
Olfml2b, Tmem39b, Ctsc, Ankar, Rbm41, Morc1, Sycp3l1, Cdc42bpa, Klhl24, Adap1, Capza1, Lrrc74b, Ncapd2, Morn1, Dnah10, Tmem45b, Rgmb, Znf709l, Hdx, Ppef1, Rngtt, Trank1, Polr2e, Fgfr1op2, Bub1b,
Mettl8, Mypn, Sumf2, Gtpbp2, Rgl3, Sema5b, Hdgfl2, Rb1cc1, Armc3, Nos3, Rbm28, Kash5, Spata20, Ncoa3, Smyd1, Cdk12, Dcp2, Phf20, Dzip1l, Grsf1, Rapgef1, Adgrb3, Orc3, Huwe1, Prkaa1,
Med24, Col24a1, Armh1, Aqr, Sec24c, Asb2, Pik3c3, Eif5a2, Aasdh, Rrm2, Zbtb11, Ankrd27, Pogz, Golim4, Catsperq, Aopep, Spmip9, Fbxo43, Fbxw8, Tial1, Vps39, Dbx2, Sult4a1, Tmtc1, Cnot3,
Ptch2, Bccip, Plag1, C15h8orf58, Ecpas, Pfkp, Setx, Ddr1, Hm13, Idh2, Fn3krp, Sri, Usp14, Trps1, Lmna, Il11ra1, Mcc, Fam76a, Gli3, Mboat1, Impdh2, Strada, Iqgap2, Agbl3, Smarca5,
Lnx1, Serinc3, Cdhr2, Fam241b, C5h9orf43, Tbce, Dennd1c, Clec16a, Nudcd1, Cpsf7, Polr3a, Cpa4, Dnttip2, Klk1, Lrch1, Slc9a7, Dhx9, Tm9sf3, Usp33, Ehmt1, Ppargc1b, Wdfy1, Spryd3, Psmd6, Clstn3,
Brd7, Mthfd1l, Il36g, Emid1, S100b, Tdrp, Derl1, Mcf2l, Zfp641, Cd109, Dse, Ubr4, Tcea2, Col8a2, Xrcc5, Nelfcd, Col28a1, Tacc2, Ogdh, Ddx23, Zfp317, Xrn2, Fcsk, Arl6, Epn2,
Sdad1, Acp6, Dnah5, Hemk1, Cep192, Lysmd4, Krtcap3, Chordc1, Tcf12, Gimap8, Rbmx, Zxdc, Acss2, Wdsub1, Col22a1, Gpr161, Dnaaf10, Mpv17, Nvl, Gabpb2, Cpsf6, Qki, Smc1a, Helq, Glb1l2,
Haus7, Hoxd3, Psmb2, Rara, Mindy3, Top6bl, Pkd1l2, Arid4b, Pak1, Lztr1, Zmynd8, Gzmb, Akap10, Lipt1, Vwa7, Ctnna2, Wrn, Rtcb, Vezf1, Nup35, Hspa8, Neurod4, Zpld1, Mreg, Slc19a1,
Ebf2, Emc2, Il34, Anapc1, Smdt1, Srsf9, Ufd1, Nfib, Nedd1, Dscaml1, Kifc2, Tatdn1, Reln, Galnt11, Lrpap1, Srbd1, Tspyl2, Pitpnm1, Dbnl, Slc7a9, Hsf4, Smug1, Tomm40l, Scn5a, Ppp4r4,
Raver2, Tf, Ccnb1ip1, Calhm3, Nuak1, Fat3, Cchcr1, Psme4, Fech, Ttc21a, Fbxl15, Bambi, Ctla4, Plekhg1, Rfng, Trpm3, Pdcd1, Epb41l1, Myo6, Akap13, Siah3, Gdf6, Cep104, Lrp6, Manbal,
Kntc1, Ptk2, Slc71a2, Slain1, Adamts13, Magi2, Tmed9, Sipa1, Nop2, Csk, Ptges3, Herc2, Sel1l2, Map3k7, Rec8, Atpaf1, Kctd5, Kalrn, Mthfd1, Drc12, L3hypdh, Ssbp2, Elac2, Med25, Lcn8,
Pced1a, Poldip3, Tmem143, Ar, Zfp710, Cyth1, Cdk1, Cd3d, Arhgef1, Zswim4, Lsm14b, Atxn7l2, Slc25a10, Tcerg1l, Trim45, Syne2, Ppdpf, Trpv1, Pygm, Krt79, Smc6, Sacm1l, Cmip, Arhgap39, Tmem130,
Rrp1b, Sap30l, Hsph1, B4galt2, Wdr59, Iftap, Spc25, F2r, Fbln1, Tex264, Baz1b, Clk1, Hps5, Abtb3, Arhgef25, Acbd5, Ska3, Akap17a, Btbd9, Vps16, Akirin1, Osbpl3, Slc29a3, Tp53i13, Fchsd1,
Lrrc39, Eef2, Eif2ak1, Slco6b1, Klhdc4, Cnbd1, Zfp446, Pabpc1, Yars1, Top3a, Slc25a22, Nmt2, Eps8l1, Adam23, Smco4, Serac1, Ppp1r21, Ttk, Pnma8a, Agps, Myo1e, Tex55, Ubr5, Krtdap, Yju2b,
Pdk1, Tbc1d32, Pdia2, Ccdc30, Rapgef2, Mki67, Fkbp15, Ttll10, Cntn3, Gys1, Cxxc1, Strn3, Mettl4, Atp7b, Asap3, Tmem184b, Serinc2, Cdh22, Pop4, Fam76b, Ppp6r3, Lcmt1, Tet3, Snrpd1, Vav3,
Mrpl18, Usp31, Dnajc19, Tsen54, Sdcbp, Zfp622, Fez2, Psph, Tspan11, Kdm5a, Ccna1, Adgrl2, Nle1, Ago2, Dapp1, Arhgap23, Styx, Smagp, Irf8, Slc39a1, Jam2, Kif6, Slc2a7, Ipo8, Tm2d2,
Cebpg, Nuf2, Nckipsd, Tnk1, Dolpp1, Sorbs3, Tbp, Fbxo47, Rprd2, Prmt1, Cdc16, Nup160, Frmpd1, Zp4, Fap, Snap25, Tnpo1, Cibar1, Dnase1, Fxr2, Cct4, Dab2, Gtse1, Ikbip, Zfp707,
Dnhd1, Lmf2, Wdr43, Rnf166, Mia3, Prdm15, Mrs2, Casp6, Pbrm1, Chst12, Gcdh, Ttc7b, Spats2l, Exo1, Plod2, Calcb, Slc22a23, Actn2, Mettl13, Ash2l, Moxd1, Sycp2l, Myo18a, Rsrc2, Htt,
Decr1, Ap2b1, Pip5kl1, Pla2g4f, Osbpl11, Plxna3, Mtr, Cdc20b, Cd151, Flt3, Etv3l, Bms1, Rint1, Fam204a, Cyb5r2, Dync1h1, Gmps, Gcn1, Ctnna3, Rad51b, Nup214, C16h10orf53, Dpp7, Fam135a, Msx1,
Pygl, Nipa1, Pask, Mid1, Ip6k3, Arhgef2, Il5ra, Spmip10, Lefty1, Cnot12, Dmkn, Gpatch4, Kmt5b, Bcl11a, Krabd3, Mapt, Cibar2, Unc13c, Pdxdc1, Abcc5, Ube2c, Myom3, Tomm6, Sds, Pitpnm2,
Hdlbp, Nup62cl, Cdc25a, Clps, Tbl3, Slc41a1, Cct3, Adamts17, Atg9a, Myl12a, Slc12a6, Fnbp4, Tnrc6a, Tmed2, Tia1, Sdk2, Igf2bp2, Plk4, Man2b2, Uts2, Yif1a, Cast, Faap100, Ss18l1, Hlcs,
Atrn, Epyc, Nup88, Spata6l, Ttc21b, Hecw2, Treml4, Cars1, Dapl1, Csmd2, Prickle1, Usp24, Lrrc34, Cadm1, Gucy2c, Pi4ka, Six4, Slco1c1, Ino80c, Ublcp1, Abca8, Pvr, Cd22, Shc2, Zfp26,
Ankrd53, Inpp5b, Mcoln1, Sell, Tsga10, Dis3l2, Mrpl15, Igsf8, Acss3, Ttbk1, RT1-DMb, Arfrp1, Tars2, Sh2d4b, Il1a, Hip1, Rundc3a, Arid4a, Tdg, Fbln2, Kcnk16, Jagn1, Snx32, Srebf2, Klf11,
Rfx8, Gramd1a, Chek2, Fhl3, Acaca, Hapln3, Usp44, Casp1, Dpp10, Noc3l, Ahi1, Rnmt, Cavin4, Parp4, Ucp1, Rabgap1l, Dock9, Csrp2, Fmo1, Acox1, Cdc25c, Skp2, Slc4a11, Rrp12, Iqcb1,
Kcnt2, Tcp11l2, Slc44a2, Ppfia3, Xirp2, Slx4, Zswim7, Mad1l1, Unc50, Fzd6, Ppp1r1c, Copg1, Naa60, Fbxo8, Inpp5a, Espl1, C16h10orf71, Zmynd12, Uggt1, Creld2, Hdac2, Fam3d, Rps3a, Mprip, Syne3,
Col20a1, Iqsec2, Ankrd52, Epb41l2, Cntnap4, Chst6, Adgrg2, Gga3, Notch1, Txndc12, Me1, Mylk4, Col23a1, Rpn1, Ppp1r9b, Ccdc7b, Dock10, Caln1, Slc43a3, Mettl22, Rrbp1, Fbln7, Kiaa0586, Tdrd3, Trim55,
Smc5, Ints1, Bank1, Dnajc14, Vrk2, Tmem106a, Taf4b, Ube2j2, Kpnb1, Fgd2, Fam13c, Armc9, Mycbp2, Nwd2, Sulf2, Slc38a8, Cdk7, Prrc2c, Atg9b, Magi3, Map3k2, Asb18, Nupr1, Nt5c3a, Kif19,
Cplane1, Cfap20, Polr2g, Deup1, Maco1, Sptbn5, Poln, Stxbp5l, Chrnb3, Gk5, Myo15b, Rab4a, Plekha5, Mak, Pcnt, Fes, Ccdc57, Zfp512b, Aspscr1, Lsm1, Msh6, Hcls1, R3hdm2, Slco5a1, Arhgap35,
N4bp2, Mtpap, Wrnip1, Sar1a, Sema6a, Ppil4, Wdr3, Sf3b3, Mlxipl, Myct1, N4bp3, Etl4, Mei1, Herpud1, Sart1, Rpl26l1, Pex6, Mmp11, Dtnbp1, Fbxo36, Cxadr, Dhx34

Identifier: DOID:6171
Synonyms: Carcinosarcoma of uterus; malignant mixed mesodermal (Mullerian) tumor; malignant mixed Mullerian tumor; Malignant mixed Mullerian tumour of uterus; mixed mesodermal (Mullerian) tumor; mixed mullerian sarcoma of uterus
Parent terms: is a uterine body mixed cancer; is a carcinosarcoma
